microRNA set: positive regulation of sequestering of calcium ion (GO:0051284)
Species: Homo sapiens
Database: miEAA, GO Annotations indirect mature

microRNAs (8):
hsa-let-7c-5p, hsa-miR-17-5p, hsa-miR-24-3p, hsa-miR-25-3p, hsa-miR-26b-5p, hsa-miR-335-5p, hsa-miR-34a-5p, hsa-miR-375-3p
